Organism: Homo sapiens
Source: Rat Genome Database disease ontology annotations
Evidence codes: IEP expression pattern

Genes annotated directly (1):
- IL1RN (interleukin 1 receptor antagonist): IEP PMID:9802632

Disease: Proctocolitis
Inflammation of the RECTUM and the distal portion of the COLON.
Identifier: DOID:9001164
Synonyms: Hemorrhagic Proctocolitis; Hemorrhagic Rectocolitis; Proctosigmoiditis; Rectocolitis; Rectosigmoiditis; Ulcerative Proctocolitides
Parent terms: is a colitis; is a sigmoid disease; is a proctitis
